Curated Gene Ontology annotations of one organism
Evidence codes: ISS sequence or structural similarity

mitochondrial inner membrane (cellular component, GO:0005743)
- MT-ND3 (NADH-ubiquinone oxidoreductase chain 3): located in, ISS

NADH dehydrogenase (ubiquinone) activity (molecular function, GO:0008137)
- MT-ND3: enables, ISS

mitochondrial electron transport, NADH to ubiquinone (biological process, GO:0006120)
- MT-ND3: involved in, ISS

Organism: Neotoma floridana
